Gene list: TG(24:0/18:3(9Z,12Z,15Z)/22:5(7Z,10Z,13Z,16Z,19Z))
Species: Homo sapiens
Database: Harmonizome dataset HMDB Metabolites of Enzymes
Link: http://www.hmdb.ca/metabolites/HMDB47578
Set type: metabolite
Association: protein-metabolite associations by manual literature curation
Measurement: association by literature curation

Genes (34):
- APOE (apolipoprotein E)
- MOGAT2 (monoacylglycerol O-acyltransferase 2)
- CES1 (carboxylesterase 1)
- CPT1B (carnitine palmitoyltransferase 1B)
- P4HB (prolyl 4-hydroxylase subunit beta)
- LIPG (lipase G, endothelial type)
- PNPLA3 (patatin like domain 3, 1-acylglycerol-3-phosphate O-acyltransferase)
- CEL (carboxyl ester lipase)
- DGAT1 (diacylglycerol O-acyltransferase 1)
- PNLIPRP2 (pancreatic lipase related protein 2 (gene/pseudogene))
- CETP (cholesteryl ester transfer protein)
- LIPA (lipase A, lysosomal acid type)
- APOC3 (apolipoprotein C3)
- DGAT2 (diacylglycerol O-acyltransferase 2)
- APOA4 (apolipoprotein A4)
- LPL (lipoprotein lipase)
- LIPE (lipase E, hormone sensitive type)
- PNLIPRP1 (pancreatic lipase related protein 1)
- CPT1A (carnitine palmitoyltransferase 1A)
- APOA5 (apolipoprotein A5)
- CD36 (CD36 molecule (CD36 blood group))
- LIPC (lipase C, hepatic type)
- APOB (apolipoprotein B)
- PNLIP (pancreatic lipase)
- APOA1 (apolipoprotein A1)
- SLC27A1 (solute carrier family 27 member 1)
- CPT2 (carnitine palmitoyltransferase 2)
- PLB1 (phospholipase B1)
- MOGAT3 (monoacylglycerol O-acyltransferase 3)
- MOGAT1 (monoacylglycerol O-acyltransferase 1)
- MTTP (microsomal triglyceride transfer protein)
- PNPLA4 (patatin like domain 4, phospholipase and triacylglycerol lipase)
- MGLL (monoglyceride lipase)
- LIPF (lipase F, gastric type)
